organelle localization
Caenorhabditis elegans, Gene Ontology annotations

Any process in which an organelle is transported to, and/or maintained in, a specific location.

Identifier: GO:0051640
Synonyms: establishment and maintenance of organelle localization; organelle localisation
Parent terms: is a localization
Child terms with annotated genes: ribosome localization (10); chromosome localization (47); Golgi localization (2); mitochondrion localization (10); nucleus localization (41); vesicle localization (44); spindle localization (74); establishment of organelle localization (147); maintenance of organelle location (9); organelle localization by membrane tethering (1); vacuolar localization (6)
Aspect: biological process
Evidence codes: IMP mutant phenotype

Genes annotated directly (3):
- spe-15 (Myosin VI cargo binding domain-containing protein;Myosin motor domain-containing protein): involved in, IMP PMID:11114515
- meg-3 (uncharacterized protein): involved in, IMP (has input P granule) PMID:25535836
- meg-4 (J domain-containing protein): involved in, IMP (has input P granule) PMID:25535836

Further genes annotated to more specific terms (217):
mom-2, klp-6, tac-1, samp-1, jnk-1, knl-3, gei-17, spe-10, mom-5, ifd-2, H05L14.3, par-5, cpar-1, dnc-2, kbp-3, ifc-1, cdka-1, C27F2.4, npp-11, lnp-1, C54G6.2, npp-10, let-99, unc-4, hcp-2,
cdc-42, gpr-2, F42C5.9, ifa-1, cccp-1, him-10, oma-1, pam-1, ifc-2, csc-1, npp-6, apc-1, hcp-1, gpr-1, clip-1, tcc-1, ppfr-1, cec-8, ska-1, trak-1, lin-5, Y67A10A.7, aspm-1, clec-38, rec-8,
ifa-4, cla-1, pkc-1, par-6, his-70, rod-1, mis-12, R07E4.1, unc-104, gad-1, unc-116, lgl-1, spas-1, cec-5, gpb-1, C53H9.2, let-711, dnc-1, npp-3, uncp-18, drp-1, arp-11, rbx-1, cyb-3, ZK792.5,
skr-2, ifa-3, unc-16, spd-3, tba-2, dlc-1, kbp-2, zen-4, vha-5, bicd-1, xpo-1, klc-2, rab-5, mig-14, ifp-1, arp-1, hcp-6, nud-2, kbp-4, mig-5, unc-83, pkhm-2, snpn-1, sad-1, cls-3,
unc-26, egal-1, kca-1, dyn-1, src-1, lrk-1, ham-1, smo-1, tba-1, mes-1, bub-1, mua-6, mls-2, dsh-2, spdl-1, cln-3.2, T23D8.3, ced-6, rbf-1, ifb-2, cmd-1, blos-7, mrg-1, F01G10.5, fzo-1,
ifd-1, hcp-3, unc-13, csn-3, his-69, rab-10, klc-1, npp-4, clu-1, kbp-1, unc-31, mel-26, wrm-1, dcn-1, his-72, zyg-12, gpa-16, npp-13, T25G3.3, kxd-1, eif-6, anc-1, ags-3, ced-7, hmr-1,
aex-6, elc-1, zyg-11, dsh-1, Y73B6BL.289, rmd-1, copd-1, H04D03.2, abi-1, lis-1, his-71, dhc-1, cyy-1, ndc-80, lmn-1, knl-1, unc-84, npp-1, cls-1, lin-7, miro-1, cdk-5, hmp-2, csnk-1, apd-3,
cec-4, unc-18, pab-1, hcp-4, atx-2, par-3, ooc-3, ZC155.2, ril-2, egl-20, math-33, oma-2, syd-2, pph-6, ced-12, ifb-1, sam-4, bar-1, tbg-1, cls-2, his-74, ubxn-2, zyg-8, gsk-3, cul-2,
ced-1, pro-3, saps-1, cln-3.1, epg-8, F20D6.9, klp-7, ran-1, amph-1, sorb-1, sng-1, snn-1, ced-10, cyk-1, blos-2, pct-1, ric-7
